Organism: Mus musculus
Source: MSigDB 2026.2.Mm, GO cellular component

Members (21):
Pdcd7, Rnpc3, Sf3b1, Sf3b2, Sf3b3, Sf3b4, Sf3b5, Sf3b6, Snrnp25, Snrnp35, Snrnp48, Snrpb, Snrpd1, Snrpd2, Snrpd3, Snrpe, Snrpf, Snrpg, Zcrb1, Zmat5, Zrsr2

Gene list: GOCC_U11_U12_SNRNP
U11/U12 snRNP
Exact source: GO:0034693
